Organism: Homo sapiens
Source: miEAA, GO Annotations indirect mature

microRNAs (8):
hsa-miR-18a-3p, hsa-miR-203a-3p, hsa-miR-204-3p, hsa-miR-27b-3p, hsa-miR-34a-5p, hsa-miR-615-3p, hsa-miR-877-3p, hsa-miR-92a-3p

microRNA set: regulation of RNA export from nucleus (GO:0046831)
